Cell type: Early retinal precursor cells, Eye
Species: Mus musculus
Database: singleCellBase
Papers: Comprehensive identification of mRNA isoforms reveals the diversity of neural cell-surface molecules with roles in retinal development and disease
Tissue: Eye

Markers, PMID 32620864 (2):
- Top2a (topoisomerase (DNA) II alpha)
- Ube2c (ubiquitin-conjugating enzyme E2C)
